Organism: Homo sapiens
Source: Harmonizome dataset GO Biological Process Annotations 2025
Set type: biological process
Association: gene-biological process associations from curated gene annotations
Measurement: association by literature curation

Genes (11):
RBBP8 ARTN TOPBP1 UHRF1 BARD1 NUCKS1 RAD50 BRCA1 MRE11 HDAC10 BRIP1

Set: homologous recombination
Link: http://amigo.geneontology.org/amigo/term/GO:0035825
